Organism: Rattus norvegicus
Source: Rat Genome Database disease ontology annotations
Evidence codes: ISO sequence orthology; ISS sequence or structural similarity

Genes annotated directly (2):
- Bmpr1b (bone morphogenetic protein receptor type 1B): ISO from ClinVar
- Gdf5 (growth differentiation factor 5): ISO from OMIM; ISO from ClinVar PMID:25741868; ISS from MouseDO

Disease: acromesomelic dysplasia, Hunter-Thompson type
An acromesomelic dysplasia that has material basis in mutation in AMDH gene which results in normal axial skeleton but fused bones in the located in hand or located in foot.
Identifier: DOID:0080051
Synonyms: acromesomelic dysplasia 2C; acromesomelic dysplasia 2C, Hunter-Thompson type; AMD2C; AMDH
Parent terms: is a autosomal recessive disease; is a acromesomelic dysplasia
